Organism: Homo sapiens
Source: DSigDB
Evidence: ChEMBL activity

Targets (2):
- FLT1 (fms related receptor tyrosine kinase 1)
- KDR (kinase insert domain receptor)

Compound: CHEMBL389147
